# ZFP57 (ZFP57 zinc finger protein)

Organism: Homo sapiens
Source: ChEA3 tissue library, innate immunity
Content: genes co-expressed with the factor in samples of this tissue

Co-expressed genes (300):
PCK2, G6PD, ANO10, PHLDA3, ADCK2, PGD, GBA1, CAPG, COLGALT1, SLC48A1, TMBIM1, ACADS, RNPEP, HK3, ATP6AP1, ANXA2, CYGB, TRPV2, ACP2, SLC27A4, FLII, GALNS, DEXI, SLC49A3, NCLN,
DEF8, SLC15A3, PNPLA6, RAB5IF, ILRUN, PLXND1, BCAP31, ARPC1B, NMRK2, ALDH3B1, ESR1, AKR1A1, CSTB, TALDO1, TMEM63A, GALNT6, ALDH16A1, NR1H3, GM2A, TPRG1L, HM13, GSS, PLEK2, ABCC3, ATG7,
CYSTM1, TCIRG1, SFXN3, ANXA11, SLC29A3, CDK18, CSRP1, KIF1C, SLC6A6, CBR1, PLIN3, ITPK1, ACOT2, UNC13D, COMMD9, PTPN6, LGALS1, UBTD1, NCEH1, TMEM127, IQSEC1, ATP6V0B, ASB13, CTDNEP1, COMT,
IFT122, PDXK, ARRB1, TPMT, LGALS9, ARAP1, DHRS4L2, COL8A2, ARHGEF5, FUCA2, DHRS4, KIAA0930, RNPEPL1, BCKDK, CISD3, ATG4A, MVP, SLC25A11, SLC38A12, IMPDH1, CARS2, PPDPF, GLIPR2, RTL8B, SERPINB6,
ATOSB, HSD3B7, ITGAX, FKBP15, PTPA, MFSD12, SLC31A1, EMC3, ACSS2, ACO1, ATP6V1H, CORO1B, AP2A1, TMED9, CAST, PC, GAS2L1, SLC8B1, CTSB, RFNG, PCARE, CAPNS1, CHCHD10, CTD-2233C11.3, PTPMT1,
COQ9, NLRX1, RNASEK, NDUFS3, WFIKKN2, CTSH, TWF2, STEAP3, ARL11, NECAP2, APOE, B3GAT3, TRAPPC12, ABHD8, CFL1, MGST3, LTBR, MARCO, CENPBD1P, SNX12, RABGGTA, MAPKAPK3, LEPROT, HTT, EHBP1L1,
KEL, NDUFA8, ABCB8, AIFM2, MYO1F, ALAS1, OGDH, PEPD, STXBP2, ATP6V0E1, ILK, FLNA, NAGLU, IPO13, DDX11L2, ADCY3, CTC-435M10.3, SCAMP2, PGAP6, CLCN7, CLPTM1, WDR81, TBC1D2, CDIPT, EMILIN2,
RAB1B, ISOC2, CDS1, ESRRA, TMEM141, SH3BGRL3, MYDGF, CYP27A1, RHOD, ACTR1A, SMPD2, NCKAP5L, ALPK3, CCNQ, PHAF1, PHETA2, MEP1A, ZBTB47, AFAP1L1, CHIT1, SIGLEC9, HEBP1, TM4SF19, CIRSR, GJA5,
SLAMF8, FAM120A, PTAFR, ARHGEF34P, PLP2, MKNK1, ARPC4, MLX, ACP5, TMED3, RP11-134F2.7, IL17RA, TMEM164, VTI1B, FGR, MYO1C, URM1, FGD5, PFN1, CD151, APOC1, M6PR, AC090498.1, CD63, KCNA10,
MBOAT7, SPNS1, SDHD, KIAA2013, CTDSPL, FTH1, NEU1, SPR, PARVB, IL17RC, LRP10, KANK4, SHARPIN, TP53I3, SDHB, ARRB2, BRI3, PRCD, TGFBI, ENG, NUCB1, TMEM119, ATP6V0D1, PEX14, SLC39A11,
CAPN1, GLRX, GET3, ST14, PIEZO1, MAN2B1, FERMT3, MUC20P1, FAM89B, COPS7A, PPM1M, LIMK1, ACOT6, GNB2, CHPF2, SLC38A10, MOGS, C2CD2L, MT1L, TM4SF19-DYNLT2B, SLC35F6, TMEM129, ACO2, CTSZ, MPND,
MT1G, SNX1, AKR1B1, FAH, BEND3P2, PRADC1, S100A6, RNF126P1, GMIP, CCDC134, S100A10, CDK5, ATP6V1D, CAMTA2, GALE, RAPGEF1, SLC4A11, OSCAR, PLEKHO2, CPT2, CYB5R3, NCKAP1L, GPSM3, AGPAT2, SLC4A2
